Organism: Homo sapiens
Source: DSigDB
Evidence: PubChem bioassay activity

Targets (1):
- DRD3 (dopamine receptor D3)

Compound: minocycline
